Organism: Homo sapiens
Source: Harmonizome dataset GO Biological Process Annotations 2015
Set type: biological process

Genes (9):
- AIPL1 (AIP like 1 HSP90 co-chaperone)
- CHM (CHM Rab escort protein)
- CHML (CHM like Rab escort protein)
- CHURC1-FNTB (CHURC1-FNTB readthrough)
- FNTA (farnesyltransferase, CAAX box, subunit alpha)
- PGGT1B (protein geranylgeranyltransferase type I subunit beta)
- PTAR1 (protein prenyltransferase alpha subunit repeat containing 1)
- RABGGTA (Rab geranylgeranyltransferase subunit alpha)
- RABGGTB (Rab geranylgeranyltransferase subunit beta)

Gene set: protein prenylation
The covalent attachment of a prenyl group to a protein; geranyl, farnesyl, or geranylgeranyl groups may be added. (Gene Ontology, GO_0018342)
Link: http://amigo.geneontology.org/amigo/term/GO:0018342
